Organism: Homo sapiens
Source: Harmonizome dataset GO Biological Process Annotations 2015
Set type: biological process

Genes (434):
MTM1, STMN1, ATXN2, C1GALT1C1, CABP4, MEF2A, PID1, IQUB, PLOD3, SS18, CCK, TNN, BCL2, FYN, SHROOM1, TEK, NTF4, LEF1, NYAP1, ISL1, LIPA, IL7R, CNP, SSBP1, GDNF,
DNM2, APP, RBFOX2, RAB10, S100A6, RTN4R, TBC1D20, GPM6A, CNMD, CHRNB2, OLFM1, NOTO, WNT5A, CFAP221, PRDM14, SNX1, FOXF2, DOCK7, EPHB1, BDNF, MSX1, FERMT3, COL18A1, MYH14, RP2,
BIN3, SPAST, SLITRK2, GALNT11, GSN, MICALL2, PTPN23, SRCIN1, FOXJ1, KLF7, BASP1, VDR, DSCAM, ADGRB1, CEP290, TEKT3, WNT16, ATP7A, BMP2, FLOT1, BMP4, GP1BA, PARVA, SRC, LOXL3,
TFCP2L1, FGFR3, DAB2IP, BRSK1, ITGAV, NR4A2, ITGB3, OPA3, PTK2, MINK1, PXN, LOXL2, SPR, BBS2, ITGB1, HRH2, RADIL, AKIP1, ARHGEF28, SOX9, WNT7B, POLDIP2, RB1, GFY, ANTXR1,
FZD4, IFT43, DKK1, ZSWIM6, BHLHE22, TNMD, MAP2, MAP6, LAMA5, MEF2C, RILPL2, EPB42, UPK3A, IFT122, TSKU, DACT1, LIMS1, NTF3, HEG1, CNTN4, GRK1, SOX17, PACSIN2, NES, BAX,
LRP6, CTTN, PARD6B, PLXNA4, CDK5, IFT88, STC1, PAK1, KIAA0586, SHROOM4, FERMT2, SRGAP2, SNAI1, ILK, B9D1, SHANK3, BCL6, WT1, RO60, PICALM, OFD1, SLC1A3, SIX2, KIRREL3, BCL11B,
LST1, CERT1, RAC1, PAK3, ANK3, S100A4, SMAD4, MAPK14, NDEL1, CDH1, ADCY1, KLK8, CCKAR, ACTR3, EPB41L3, ECT2, MYO9B, STIL, WNT3, CUL7, TCTN1, HNRNPAB, NRP1, SNAI2, BAIAP2,
DCLK1, EFNA1, ZNF335, SMO, FARP1, KLF2, NUMBL, FN1, WEE1, CITED1, SHANK1, COQ7, TBCC, STRADB, TTC21B, ADAM8, UBB, GATA3, ABI1, TBCE, CLIC4, WDPCP, STK11, HES1, NPHP3,
CACNA1A, VHL, DBNL, NR2E1, MYCBP2, ITGB7, AMELX, SPTBN4, MKS1, ITGA4, AMIGO1, KIF3A, AXL, PROX1, HEY2, EPB41L5, CDH11, EPHB3, ATG7, GLI2, IGF1R, ULK4, FGFR2, SLITRK4, NEFH,
PAX2, MAEL, TGFB2, MAPK8IP2, PTEN, APBB1, ESRRB, FIS1, RAB3A, TMEM106B, BTBD3, NRCAM, NTNG2, PDPN, NOTCH1, SCFD1, SSH1, SALL1, SLC11A2, BBS7, SLIRP, MAP6D1, DVL1, RAB8A, RTN4,
POU4F1, ALS2, LAMB1, STK4, MFF, RAB1A, DNM1L, SLITRK5, DNAAF1, SART3, MET, FBXO45, HGF, NFIB, ROCK2, EPHA2, WNT4, PAFAH1B1, HAS2, ADD1, NFATC1, LLGL1, CACNA1F, HMGA2, DYNLT1,
EPHA1, PEAK1, IHH, NDUFS6, DSCAML1, TCTN3, DRD2, HEY1, PACSIN1, PANK2, BMP7, AVIL, FGF8, SZT2, KLHL10, RFLNB, SNX2, PREX2, RNASE10, SOX6, RELN, BCL2L1, DTNBP1, SEMA3A, NOX4,
SHROOM3, S100B, DMRT1, GREM1, ITGA8, SLITRK1, DLG4, NRG1, PAX8, SMARCA4, LAMC3, WASF2, EPHB2, CSNK1A1L, CRYGB, TGFB1, MAP3K1, SUPV3L1, NTNG1, CNTNAP1, TOP2B, LRRK2, ARHGEF26, FGFRL1, CC2D2A,
CLU, PLPPR4, VAMP3, DCDC2, ABL1, NEFL, ABL2, APC, FZD7, CTNNB1, NPTX1, TBCCD1, NKX2-8, HIF1A, PARD3, TGFBR1, MAP1S, RILPL1, ARL3, CFAP410, SDC2, SLITRK3, PNPT1, PHOX2B, KIF14,
KIDINS220, P2RX7, TMEM216, MED1, YAP1, ARHGEF2, PSMB10, FER, VAX2, HOXA13, BBS4, NTRK1, TBC1D32, TRIM28, EPHA4, PLA2G3, GRHL2, CFAP20, SHROOM2, DICER1, PTPRO, NODAL, CTNNA2, PTPRZ1, NGF,
EOMES, AHI1, ADAM15, GJA1, ATP8A2, NOG, DCC, ID1, MATN1, SIDT2, HEYL, TCF15, THOC5, HPRT1, IFT52, CELSR2, PRDM8, UNC119B, CGN, SLITRK6, DAB2, RBPJ, MACIR, PLXNB1, ASAP1,
CUL3, GSK3B, POPDC1, VSIG1, ATL1, NOTCH4, ARL13B, CLDN3, IDUA, WWTR1, MERTK, TCTN2, TYRO3, TGFBR3, CADM1, BRSK2, WNT2, LRP4, TMEM67, AFG3L2, DCX, DACT2, NUBPL, SEPTIN7, UGT8,
MKKS, MSX2, LAMC1, GAS7, SLC9A6, NECTIN2, NYAP2, FLNA, RAB25

Gene set: cellular component morphogenesis
The process in which cellular structures, including whole cells or cell parts, are generated and organized. (Gene Ontology, GO_0032989)
Link: http://amigo.geneontology.org/amigo/term/GO:0032989
